MS4A5
Homo sapiens, Harmonizome dataset Pathway Commons Protein-Protein Interactions

membrane-spanning 4-domains, subfamily A, member 5. This gene encodes a member of the membrane-spanning 4A gene family. Members of this nascent protein family are characterized by common structural features and similar intron/exon splice boundaries and display unique expression patterns among hematopoietic cells and nonlymphoid tissues. Though this member is not expressed in hematopoietic cells specifically, it may be involved in signal transduction like many of its related family members. The gene encoding this protein is localized to 11q12, among a cluster of family members. [provided by RefSeq, Jul 2008] (NCBI Entrez Gene Database, 64232)

Link: http://www.ncbi.nlm.nih.gov/gene/64232
Set type: interacting protein
Association: protein-protein associations from low-throughput or high-throughput protein-protein interaction data
Measurement: association by data aggregation

Genes (31):
LGALS4, GNA11, SVIL, CLTA, MUC13, HSPA9, CEP170, LRRFIP2, ATP2A3, ATAD3A, MUC2, FLOT2, SORL1, TPM3, PLD2, CFTR, DAB2, CDH1, CD59, AP1B1, REPS1, HCLS1, SNX9, EPCAM, CLINT1,
TMOD3, EPS8, PLEKHA6, GNAI2, SH3BGRL2, IL1RAPL1
